Set: NDUFA7
Species: Homo sapiens
Database: Harmonizome dataset Pathway Commons Protein-Protein Interactions
Description: NADH dehydrogenase (ubiquinone) 1 alpha subcomplex, 7, 14.5kDa. This gene encodes a subunit of NADH:ubiquinone oxidoreductase (complex I), which is a multiprotein complex located in the inner mitochondrial membrane. Complex I functions in the transfer of electrons from NADH to the respiratory chain. [provided by RefSeq, Mar 2011] (NCBI Entrez Gene Database, 4701)
Link: http://www.ncbi.nlm.nih.gov/gene/4701
Set type: interacting protein
Association: protein-protein associations from low-throughput or high-throughput protein-protein interaction data
Measurement: association by data aggregation

Genes (82):
ACAA1 CDV3 COXFA4 ECI2 ELAC2 GATAD2B HNF4A MDFI MPLKIP MRPL14 MRPS28 MRRF NABP2 NDUFA10 NDUFA11 NDUFA12 NDUFA13 NDUFA2 NDUFA5 NDUFA6 NDUFA8 NDUFA9 NDUFB10 NDUFB11 NDUFB3
NDUFB5 NDUFB7 NDUFB8 NDUFB9 NDUFC2 NDUFS1 NDUFS2 NDUFS3 NDUFS4 NDUFS5 NDUFS6 NDUFS7 NDUFS8 NDUFV1 NDUFV2 NDUFV3 NUP214 OLA1 PCLAF PDLIM5 PDLIM7 PIN1 PIN4 PQBP1 PRKAB1
QKI RAB8A RANGAP1 RBM27 RBMS1 RFX5 RIDA RPL38 RPS28 RRBP1 SBDS SCO2 SCP2 SNRPC SNX3 SRRM2 STARD9 STX7 SUGP1 TAGLN TBL2 TIMM44 TOMM40 TPX2 UBC
UBE2I UBE2L3 UBE4B UBL4A UPF2 VDAC3 ZC3H11A
